Organism: Xenopus laevis
Source: Gene Ontology annotations
Aspect: molecular function
Evidence codes: IEA electronic annotation

Genes annotated directly (2):
- nmu.L: enables, IEA
- nmu.S: enables, IEA

GO term: neuromedin U receptor binding
Binding to one or more specific sites on a neuromedin U receptor.
Identifier: GO:0042922
Parent terms: is a neuropeptide receptor binding
